Kinase: PDGFRB (platelet derived growth factor receptor beta)
Organism: Homo sapiens
Source: KEA3, PTMsigDB library
Content: substrates from PTMsigDB

Substrates (9):
- PDGFRA (platelet derived growth factor receptor alpha)
- PDGFRB (platelet derived growth factor receptor beta)
- MUC1 (mucin 1, cell surface associated)
- PTK2 (protein tyrosine kinase 2)
- ABL2 (ABL proto-oncogene 2, non-receptor tyrosine kinase)
- TNK2 (tyrosine kinase non receptor 2)
- SRC (SRC proto-oncogene, non-receptor tyrosine kinase)
- FYN (FYN proto-oncogene, Src family tyrosine kinase)
- THOC5 (THO complex subunit 5)
